# Romano-Ward Syndrome

Organism: Homo sapiens
Source: Enrichr library GeDiPNet 2023
Set type: genes associated with a disease
Resource: http://gedipnet.bicnirrh.res.in/

Genes (19):
- AKAP9 (A-kinase anchoring protein 9)
- ANK2 (ankyrin 2)
- CACNA1C (calcium voltage-gated channel subunit alpha1 C)
- CALM1 (calmodulin 1)
- CALM2 (calmodulin 2)
- CALM3 (calmodulin 3)
- CAV3 (caveolin 3)
- KCNE1 (potassium voltage-gated channel subfamily E regulatory subunit 1)
- KCNE2 (potassium voltage-gated channel subfamily E regulatory subunit 2)
- KCNH2 (potassium voltage-gated channel subfamily H member 2)
- KCNJ5 (potassium inwardly rectifying channel subfamily J member 5)
- KCNQ1 (potassium voltage-gated channel subfamily Q member 1)
- NOS1AP (nitric oxide synthase 1 adaptor protein)
- PKP2 (plakophilin 2)
- SCN10A (sodium voltage-gated channel alpha subunit 10)
- SCN4B (sodium voltage-gated channel beta subunit 4)
- SCN5A (sodium voltage-gated channel alpha subunit 5)
- SNTA1 (syntrophin alpha 1)
- TRDN (triadin)
